Organism: Bos taurus
Source: Gene Ontology annotations
Aspect: biological process
Evidence codes: ISS sequence or structural similarity

Genes annotated directly (1):
- OGFOD1 (2-oxoglutarate and iron dependent oxygenase domain containing 1): involved in, ISS

Further genes annotated to more specific terms (2):
- JMJD6 (jumonji domain containing 6, arginine demethylase and lysine hydroxylase)
- P4HB (prolyl 4-hydroxylase subunit beta)

GO term: protein hydroxylation
The addition of a hydroxy group to a protein amino acid.
Identifier: GO:0018126
Synonyms: protein amino acid hydroxylation
Parent terms: is a protein modification process
Child terms with annotated genes: peptidyl-lysine hydroxylation (1); peptidyl-proline hydroxylation (1)
